Curated Gene Ontology annotations of one organism
Evidence codes: ISS sequence or structural similarity

mitochondrial inner membrane (cellular component, GO:0005743)
- MT-CO2 (Cytochrome c oxidase subunit 2): located in, ISS
- MT-CYB (Cytochrome b): located in, ISS

plasma membrane (cellular component, GO:0005886)
- MC1R (Melanocyte-stimulating hormone receptor): located in, ISS

respiratory chain complex IV (cellular component, GO:0045277)
- MT-CO2: part of, ISS

cytochrome-c oxidase activity (molecular function, GO:0004129)
- MT-CO2: enables, ISS; contributes to, ISS

Organism: Hapalemur griseus
